Organism: Homo sapiens
Source: Enrichr library BioPlex 2017
Set type: proteins that physically interact with the named protein or belong to its complex
Resource: http://bioplex.hms.harvard.edu/

Genes (17):
- ARMC1 (armadillo repeat containing 1)
- SLC15A1 (solute carrier family 15 member 1)
- SYTL4 (synaptotagmin like 4)
- RAB33B (RAB33B, member RAS oncogene family)
- DGUOK (deoxyguanosine kinase)
- TGOLN2 (trans-golgi network protein 2)
- HAX1 (HCLS1 associated protein X-1)
- RAB3B (RAB3B, member RAS oncogene family)
- GDI1 (GDP dissociation inhibitor 1)
- MOCOS (molybdenum cofactor sulfurase)
- RANGRF (RAN guanine nucleotide release factor)
- VWA5B2 (von Willebrand factor A domain containing 5B2)
- GDI2 (GDP dissociation inhibitor 2)
- CHM (CHM Rab escort protein)
- NUFIP1 (nuclear FMR1 interacting protein 1)
- DNAAF2 (dynein axonemal assembly factor 2)
- CHML (CHM like Rab escort protein)

Set: RAB3A
